# SMC3 (structural maintenance of chromosomes 3)

Organism: Homo sapiens
Source: RegNetwork

Targets (395):
NR6A1, VWA7, CD37, MAP3K5, TOR2A, MYL11, PTHLH, CCL2, MAGEC2, GP1BB, POLR2J3, PLCG2, SULT2A1, DHX8, MYC, GSC, CORO1C, ALDH3B1, C1orf116, BCR, ADGRG6, TNFSF14, UROS, LAT, CEACAM5,
GPR183, P2RY2, TANGO2, KLK8, RSPH14, LRPPRC, GRHL3, DARS1, NBPF1, FRS3, ZCCHC7, DNAJC30, TNFRSF13B, PROM2, FIBCD1, HNRNPR, ZNF365, TLR6, IFI27, FNBP1, ITGB1BP1, ADIRF, MYH14, MAPK1, SLC4A8,
PRR15L, CD44, ID1, EPS8L2, KLC3, SLC2A5, IL12RB1, KIAA0930, PDE4DIP, AFTPH, PRAME, HSH2D, CYP1B1, CRYBG1, SBSN, MYH8, FANK1, EHF, DLK2, FUT3, MALAT1, CA5A, HCST, IL23R, CTCFL,
PCDHB5, GGTLC2, MMRN2, NIBAN2, GPRC5C, ARPC1A, DENR, ZIM2, BASP1-AS1, ARHGAP15, KAT5, RNASE7, THAP7, TLR10, CD7, MRPL40, KRT13, RAB3IL1, ZC3H7A, IGFL1, IKZF3, PRMT2IP, LINC01126, JUNB, FCER2,
UBASH3A, ADTRP, CASP14, NIBAN3, MGAT1, PHF19, ICAM3, NOTCH3, ISM2, FUT6, P2RY10, NAPSA, IGFLR1, SPIB, EPS15L1, EIF3F, VIM, FBXW7, CORO1A, TRAF3, GPRC5A, GPX2, FXYD3, FBXW4P1, PRAME-AS,
TGM2, EBI3, BCLAF1, TNFRSF9, C1orf220, EVL, MOGAT2, GATA3, LRRC74BNL, HLA-DRA, BCAS1, MYH3, KRT80, BATF, P2RY11, PIK3R5, TNFRSF13C, TNNI3, TUBGCP2, BCL2L1, GNAZ, LGALS7B, ZFP36L2, HLA-DQA1, AOC3,
HAS3, ZNF718, PALS2, CCDC116, SHD, IGFL3, MAML2, CCNK, TIPARP, NECTIN4, DENND1C, SPI1, FAM50B, GSDMA, GNA15, FAHD2B, TOP3B, OPTN, ITPR1, LCP1, NEAT1, KRTDAP, SEPTIN5, TLR1, KRT19,
LAMA3, ANKRD30BL, GPR18, ROCK1P1, RGS13, PLK2, RASGRP1, P2RX6, KRT31, SNAP29, LIPG, SCAND3, SLC16A14, PPIL2, NFKBIL1, ZNF595, DSCR8, CRKL, SULT2B1, GPR132, RPL32, HLA-DQA2, FERMT1, GJB4, CLDN1,
FBXL15, DYNC1H1, DUSP22, RGS1, DMRT2, THBS1, HOXA5, VPS18, COMT, CAPS, IL21R, RUNX3, MLPH, ITGAL, ARHGAP32, RIPOR3, NHERF1, SAMSN1, PRNP, GPR15LG, SLC27A2, SPN, HLA-DPA1, LSR, CD19,
SLC35D4, DIP2B, CACNG4, ITGAX, BCAS4, HLA-DRB1, QRFP, PI4KA, TLR7, IL36G, SOAT2, SNX20, DSCR4, NUP214, MYEOV, SCN8A, CLEC17A, DLK1, HECW2, IL1A, SLC39A5, HDAC7, KRT8, NR0B2, KLF1,
NEK6, LGALS7, SP140, DMKN, CD79A, SLC13A3, ACBD4, RALGDS, SRCAP, APH1A, SIRAL2, GSS, PERP, A2ML1, ETFB, EDN1, NOP53, LINC00620, TBX1, IRF8, MYO16, TKFC, MTRNR2L4, CALML3, KLHL22,
S100A2, ERBB3, NOTUM, IGLL5, NKG7, ELF3, CRTAM, BASP1, SUB1, STAR, YPEL1, CSTA, DEF6, KRT14, TNS4, CROCCP2, CD22, CEBPB, CTSH, CALML5, AIF1L, RASAL3, HLA-DMA, TMEM119, CLNK,
LAMC3, LYPD3, TNFRSF21, ARVCF, FADS3, MAGEC1, ASB6, TRIB1, LINC00910, CD8A, ASCL1, TP53AIP1, APOC1, CIITA, COMTD1, NDC1, IRF2, NUCLEOLIN, ESM1, WDR54, DPEP1, RIN1, ZNF280B, IRAG2, CRYZL1,
AFAP1L2, HLA-DMB, CHL1, PTPRC, G6PC1, KDM5B, ANXA3, DEGS2, RHBG, C16orf54, OLFML2A, TLCD1, YDJC, RDX, SPDL1, NOD2, LZTR1, KRT15, CXCR4, GPR55, ETV4, APBB1IP, PPM1F, GJB3, BCL2,
TBC1D2B, HLA-DQB1, RHOF, PTPN7, USP20, KRT16, EIF5A, SGTA, ESS2, MYL2, CD70, WDR38, IL4I1, CTSS, SDE2, SDR42E1, LY86, THAP7-AS1, ABL1, SLC25A1, IL1B, RPL35, RUBCNL, AHCYL1, PAFAH2,
HLA-DPB1, ARFGAP2, RAB36, CEACAM21, ZBTB32, CCDC124, PSMB9, IL40, DYNLL2, TNFRSF17, ASPSCR1, TMEM255B, ELOVL2, SDF2L1, GBA1LP, S100A10, TLK1, SNRPE, PCYT1B, TP63
